microRNA set: ATP6V1C1
Species: Homo sapiens
Database: miEAA, NPInter precursor

microRNAs (1):
hsa-mir-30c-1
